# negative regulation of T cell differentiation (GO:0045581)

Organism: Homo sapiens
Source: miEAA, GO Annotations indirect mature

microRNAs (13):
- hsa-let-7b-5p
- hsa-miR-145-5p
- hsa-miR-26a-5p
- hsa-miR-34a-5p
- hsa-miR-3606-3p
- hsa-miR-4282
- hsa-miR-4698
- hsa-miR-513a-3p
- hsa-miR-513c-3p
- hsa-miR-548c-3p
- hsa-miR-607
- hsa-miR-6080
- hsa-miR-8063
